Organism: Homo sapiens
Source: Alliance of Genome Resources disease annotations
Evidence codes: IAGP association of genotype and phenotype

Associated genes (1):
- STAT1 (signal transducer and activator of transcription 1): implicated, IAGP

Disease: immunodeficiency 31B
A primary immunodeficiency disease characterized by impaired cellular responses to interferons A, B, and G resulting increased susceptibility to mycobacteria, Salmonella, and viruses that has material basis in homozygous or compound heterozygous mutation in the STAT1 gene on chromosome 2q32.2.
Identifier: DOID:0111944
Synonyms: IMD31B; IMMUNODEFICIENCY 31B, MYCOBACTERIAL AND VIRAL INFECTIONS, AUTOSOMAL RECESSIVE; predisposition to severe viral infection due to STAT1 deficiency; STAT1 deficiency, autosomal recessive; susceptibility to viral and mycobacterial infections due to STAT1 deficiency
Parent terms: is a autosomal recessive disease; is a primary immunodeficiency disease; is a Mycobacterium Infections; is a viral infectious disease
